microRNA set: Aoc3
Species: Mus musculus
Database: miEAA, miRTarBase mature

microRNAs (6):
mmu-miR-135a-5p, mmu-miR-135b-5p, mmu-miR-3087-3p, mmu-miR-3470b, mmu-miR-3473b, mmu-miR-378a-3p
